Organism: Homo sapiens
Source: Enrichr library MAGMA Drugs and Diseases
Set type: genes mapped to variants associated with a trait
Resource: https://github.com/nybell/drugsets/tree/main/DATA/GENESETS

Genes (11):
CACNA1A, KCNQ4, ATP1A1, CALM1, IDH1, KCNQ1, EHMT2, CYP2D6, ABCB1, SCN5A, TNNC1

Set: ATC Code C08E
